# TG(20:4(5Z,8Z,11Z,14Z)/20:4(5Z,8Z,11Z,14Z)/18:3(9Z,12Z,15Z))[iso3]

Organism: Homo sapiens
Source: Harmonizome dataset HMDB Metabolites of Enzymes
Set type: metabolite
Association: protein-metabolite associations by manual literature curation
Measurement: association by literature curation

Genes (26):
- PNLIP (pancreatic lipase)
- PNPLA4 (patatin like domain 4, phospholipase and triacylglycerol lipase)
- GPAT3 (glycerol-3-phosphate acyltransferase 3)
- PNPLA2 (patatin like domain 2, triacylglycerol lipase)
- LIPG (lipase G, endothelial type)
- CEL (carboxyl ester lipase)
- P4HB (prolyl 4-hydroxylase subunit beta)
- PNLIPRP1 (pancreatic lipase related protein 1)
- DGAT2 (diacylglycerol O-acyltransferase 2)
- DGAT1 (diacylglycerol O-acyltransferase 1)
- LIPC (lipase C, hepatic type)
- PNPLA3 (patatin like domain 3, 1-acylglycerol-3-phosphate O-acyltransferase)
- MOGAT2 (monoacylglycerol O-acyltransferase 2)
- PNLIPRP2 (pancreatic lipase related protein 2 (gene/pseudogene))
- MOGAT3 (monoacylglycerol O-acyltransferase 3)
- PLIN4 (perilipin 4)
- MGLL (monoglyceride lipase)
- LIPF (lipase F, gastric type)
- PLB1 (phospholipase B1)
- APOC2 (apolipoprotein C2)
- LIPE (lipase E, hormone sensitive type)
- MOGAT1 (monoacylglycerol O-acyltransferase 1)
- CES1 (carboxylesterase 1)
- MTTP (microsomal triglyceride transfer protein)
- PNLIPRP3 (pancreatic lipase related protein 3)
- LPL (lipoprotein lipase)

Link: http://www.hmdb.ca/metabolites/HMDB10531
